# common cold

Organism: Saccharomyces cerevisiae S288C
Source: Alliance of Genome Resources disease annotations
Evidence codes: IEA electronic annotation

An upper respiratory tract disease which involves inflammation of the mucous membranes of the nose, throat, eyes, and eustachian tubes with watery then purulent discharge. This is an acute contagious disease caused by rhinoviruses, human parainfluenza viruses, human respiratory syncytial virus, influenza viruses, adenoviruses, enteroviruses, or metapneumovirus.

Associated genes (1):
- AHP1 (thioredoxin peroxidase AHP1): marker via orthology, IEA based on PRDX5 (Hsa)

Identifier: DOID:10459
Synonyms: acute coryza; acute nasopharyngitis; acute rhinitis; Acute viral rhinopharyngitis; Catarrh; Catarrhs
Parent terms: is a Enterovirus Infections; is a Respiratory Tract Infections; is a upper respiratory tract disease
